Set: RESTING DENDRITIC CELL GNF
Species: Homo sapiens
Database: SignatureDB (Staudt laboratory)

Genes (93):
AHI1, ALOX5AP, AP1S3, APP, ATP13A2, BIK, CCDC186, PRXL2A, LAMP5, CYSTM1, CPED1, CCDC50, CIB2, CLN8, COBL, CSF2RB, CUX2, CYP46A1, DUSP3, DUSP5, ELL, EPHA2, EPHB1, FCER1A, FLJ42627, FLNB, FLT3, FUT4, FUT7, GAS6, GSN, GUCY2D, HLA-DRB1, HLA-DRB4, IDH3A, IGFBP3, IL3RA, IRF4, IRF7, IRF8, ITM2C, KCNA5, KCNK10, KCNK17, KCTD19, KCTD5, PALD1, CCDC183, KRT5, P3H2, LGMN, LILRA4, LOC100505650, LRRC36, MAPKAPK2, MZB1, NPC1, NRP1, NUP210L, OBSL1, PACSIN1, PROC, PTCRA, PTGDS, PTPRS, RAB38, RGS1, RGS7, RHOC, RRBP1, SEC23A, SELENOS, SERPINF1, SH3BP4, SHD, SLC12A3, SLC2A8, SLC35F3, SLC4A3, SLC7A11, SOX4, ST14, STK11IP, TCF4, TLR7, TMEM8B, TNFRSF21, TOX2, TPM2, TRAF4, TXNDC11, UGCG, ZFAT
